Organism: Xenopus tropicalis
Source: Gene Ontology annotations
Aspect: molecular function
Evidence codes: IBA biological aspect of ancestor; IEA electronic annotation

Genes annotated directly (2):
- ogdhl: enables, IEA; IBA
- ogdh: enables, IEA; IBA

GO term: oxoglutarate dehydrogenase (succinyl-transferring) activity
Catalysis of the reaction: N(6)-[(R)-lipoyl]-L-lysyl-[dihydrolipoyllysine-residue succinyltransferase] + 2-oxoglutarate + H+ = N(6)-[(R)-S(8)-succinyldihydrolipoyl]-L-lysyl-[dihydrolipoyllysine-residue succinyltransferase] + CO2.
Identifier: GO:0004591
Synonyms: oxoglutarate dehydrogenase (lipoamide) activity
Parent terms: is a oxidoreductase activity, acting on the aldehyde or oxo group of donors, disulfide as acceptor
